SULFOBROMOPHTHALEIN
Homo sapiens, Probes & Drugs

Targets (10):
- ABCC2 (ATP binding cassette subfamily C member 2): biochemical pActivity 5.6
- FBXO3 (F-box protein 3): biochemical pActivity 4.8
- HPGDS (hematopoietic prostaglandin D synthase): biochemical pActivity 4.57
- KMT2A (lysine methyltransferase 2A): biochemical pActivity 4.05
- MAPT (microtubule associated protein tau): biochemical pActivity 4.45
- SLC10A1 (solute carrier family 10 member 1): cellular pActivity 5.14
- SLCO1A1: cellular pActivity 5.7
- SLCO1A3: cellular pActivity 4.68
- SLCO1B1 (solute carrier organic anion transporter family member 1B1): cellular pActivity 7.33
- SLCO2A1 (solute carrier organic anion transporter family member 2A1): inhibitor; biochemical pActivity 5.24; cellular pActivity 5.24
